# autosomal dominant distal hereditary motor neuronopathy 14

Organism: Xenopus tropicalis
Source: Alliance of Genome Resources disease annotations
Evidence codes: IEA electronic annotation

An autosomal dominant distal hereditary motor neuronopathy that has material basis in heterozygous mutation in the DCTN1 gene on 2p13.1.

Associated genes (1):
- dctn1 (dynactin subunit 1): implicated via orthology, IEA based on DCTN1 (Hsa)

Identifier: DOID:0111202
Synonyms: DHMN7B; distal hereditary motor neuronopathy, Harding type VIIB; distal hereditary motor neuronopathy type 7B; distal hereditary motor neuronopathy, type VIIB; distal hereditary motor neuropathy, Harding type VIIB; distal hereditary motor neuropathy type VIIB
Parent terms: is a autosomal dominant distal hereditary motor neuronopathy
